Organism: Caenorhabditis elegans
Source: Gene Ontology annotations
Aspect: molecular function
Evidence codes: IBA biological aspect of ancestor; IEA electronic annotation

Genes annotated directly (2):
- R04B5.5 (Sorbitol dehydrogenase): enables, IBA; IEA
- R04B5.6 (Sorbitol dehydrogenase): enables, IBA; IEA

GO term: L-iditol 2-dehydrogenase (NAD+) activity
Catalysis of the reaction: L-iditol + NAD+ = L-sorbose + NADH + H+. Acts on a number of sugar alcohols, including (but not limited to) L-iditol, D-glucitol, D-xylitol, and D-galactitol.
Identifier: GO:0003939
Parent terms: is a alcohol dehydrogenase (NAD+) activity
